GO term: sodium channel activity
Species: Saccharomyces cerevisiae S288C
Database: Gene Ontology annotations
Description: Enables the energy-independent facilitated diffusion of a sodium ion through a transmembrane aqueous pore or channel.
Identifier: GO:0005272
Parent terms: is a monoatomic cation channel activity; is a sodium ion transmembrane transporter activity
Aspect: molecular function
Evidence codes: IDA direct assay

Genes annotated directly (1):
- YVC1 (Yvc1p): enables, IDA PMID:1700419
